miR-185-5p
Homo sapiens, TargetScan Human 7.2

Method: predicted from conserved seed matches in 3' UTRs; 8mer sites are usually the strongest, then 7mer-m8 and 7mer-A1

Predicted targets whose best site is 7mer-a1 (37):
PILRA STXBP4 MIEF1 PTPRG CYB561 JCHAIN NTPCR FAXC ENAH DHDDS DAB2IP MINAR1 SNX22 MAPK14 TLNRD1 DNAH17-AS1 UPF3B HSPH1 TPR CSNK1D DCLRE1C BCL2L2 LRCH3 WDR55 UBE2B
PLPP3 NLRP1 TMEM233 MEOX1 SRM CTA-299D3.8 DNAH10OS HAUS3 MIGA2 EVI5 SAR1A ABCA9

Predicted targets whose best site is 7mer-m8 (151):
HOOK3, SLC38A1, SF1, GPR37L1, POC1A, PAX8, FRK, TMEM51, TMOD2, THBS2, SYNGAP1, TRIM67, RORB, CORO2B, TTC5, PRIM2, MRRF, HOXA13, HOXB6, BAZ2A, ROCK2, PRX, KIF1B, C2CD2L, PTPRA,
MID2, TIAF1, ELAVL3, LZIC, ZNF646, OTOP3, KAT7, LIF, SLC24A4, TIFAB, CNKSR3, PLEKHG3, LRRC15, CADM1, SMUG1, ZBTB20, PBX1, KCNJ6, KCNN3, CDH4, TBC1D20, KLF7, FAM168A, SLC22A23, MYO18A,
SMG5, GTPBP1, ATP8B1, UHMK1, GPR26, EIF5A, ERBB2, MORN4, ACTN4, DYNLL2, LCOR, C16orf89, GPR156, CHST11, TANC2, NUP37, PHYHIP, NCOA2, MAPRE2, SPATS2, DYRK1B, ST6GALNAC5, ZNF385A, TNPO3, MTMR9,
NT5C1A, MYBL1, STAC2, ADGRB1, CYP20A1, CEMIP, CADM4, PCDH1, RAB14, IGF2R, PSMD11, GPR75, DPF2, BMF, GPR61, PPP1R3E, HIF3A, PDE7A, TBX19, F9, RNF26, ASIC1, NR1D1, MEF2B, CAMK1G,
TPM3, ZNF423, TJP1, THRA, PLA2G2F, CARMIL3, SSBP2, PBX2, RNF20, CCN5, SNX30, CCDC9, NAGS, LRRC8E, GPAT4, LPCAT3, CAPZA1, NMNAT2, PHLPP2, TMC5, LVRN, TTYH3, URM1, HNRNPA0, CBX5,
KDM2A, DNAJB2, GALNT8, PAX7, YWHAZ, PRRT2, KIF3C, GPR107, HOMEZ, APP, PARPBP, CAPZB, TOR1AIP2, FAM53B, PCP4L1, AAK1, MYLK, NFIX, FOSL2, ATP1A3, STX4, ST8SIA2, PAX2, SORCS1, SLC25A53,
DGKI

Predicted targets whose best site is 8mer (197):
ABCC1, ABCG1, ABCG4, ABHD15, AC138655.1, ADGRL1, AGO1, AMIGO2, ANKFY1, ANKRD34A, ARHGAP19-SLIT1, ARHGAP32, ASB16, ATP6V1F, BEND3, BICD1, BSN, C5AR2, CA10, CABP4, CALCOCO1, CALN1, CAMK2D, CASTOR2, CCND2,
CDC42, CDC42EP3, CDH24, CFAP44, CLDN18, CNNM3, CNTD1, CNTN2, CREBRF, CSMD2, CTSE, CTSK, CYP4V2, DCTN3, DELE1, DGKB, DIPK2B, DLG2, DLGAP3, DNAH17, DNM1, DRP2, DTX3L, E2F6, EDA,
EIF4B, ELK1, ELOVL4, ELP4, EMC10, ENSG00000256500, EPHB2, ESS2, FAIM2, FAM114A1, FAM222A, FAM53C, FAM76A, FBXL20, FNDC5, FSTL4, GALM, GATAD2B, GNA13, GPR12, GPRIN3, GPX8, HIC2, HP1BP3, HSD17B8,
IKZF3, IKZF4, INPP5K, JOSD1, KCNAB3, KCNC2, KCND3, KLHL3, KLK5, LSAMP, MAT2A, MDM4, MEX3A, MLLT3, MSI1, MTSS2, MYPN, NDST1, NFATC3, NOX5, NR6A1, NRSN1, OSBP2, PADI2, PAK5,
PAK6, PARS2, PAX5, PCDH10, PCDHA1, PCDHA10, PCDHA11, PCDHA12, PCDHA13, PCDHA2, PCDHA3, PCDHA4, PCDHA5, PCDHA6, PCDHA7, PCDHA8, PCDHA9, PCDHAC1, PCDHAC2, PHF7, PHLDB1, PITPNA, PITPNC1, PKIA, PLAC8,
PLEKHA1, PPIP5K2, PPM1L, PRKAR2A, PTCHD1, RAB35, RALGPS2, RERE, RETREG3, RFLNA, RIC8B, RIMS4, RSBN1, S1PR1, SAMD12, SAP30L, SCARB1, SDHC, SEC22A, SEL1L3, SETD5, SGMS1, SHOC2, SIX3, SLA2,
SLC16A2, SLC24A2, SLC25A15, SLC2A13, SLC35H1, SLC39A14, SLC44A2, SLC6A16, SLC8A1, SMG7, SORL1, SOX13, SPATA2, SPECC1L, SPIN3, ST7L, SUPT6H, SYNM, TAF3, TAPBP, TBL2, TCF12, TEAD1, THSD7A, TMEM121B,
TNS4, TOM1L2, TOX3, TPD52, TRIM44, TRIM5, TSN, USH1C, USP3, VAMP2, VIPAS39, VSTM5, WWC2, XYLT1, YARS1, ZBTB16, ZC3H11A, ZCCHC3, ZNF226, ZNF280C, ZNF704, ZNF81
